Organism: Homo sapiens
Source: Harmonizome dataset Pathway Commons Protein-Protein Interactions
Set type: interacting protein
Association: protein-protein associations from low-throughput or high-throughput protein-protein interaction data
Measurement: association by data aggregation

Genes (337):
MYO1D, SERPINH1, ADAMTS20, PRRC2A, NUDCD3, TRAK1, NUP98, TNS2, PLA2G4A, HMGB2, BICRA, CAVIN3, FRMPD4, FZD10, SNRPD2, SPATA31H1, KLF10, XYLT1, CALCOCO2, H2AC4, DENND3, HMGB1, FOXC2, WDFY3, RFX7,
SMTN, MAST4, SUCLG2, EHHADH, PPA2, KANK2, SAMD9L, HSP90AA1, SHE, H2BC21, TXN, DIRAS2, CFAP91, RPP30, AGK, ATM, IMMT, CNTN5, USP48, UBA52, SDHA, DENND6B, DCAF1, PDHA2, PRKAR1B,
EP400, PADI2, RPL26L1, MAP3K7, FASTKD1, RPRD2, PSMD2, C4A, CACNA1G, MUC5AC, DDX24, CACYBP, AP4B1, PPIP5K2, ACTC1, RBFOX2, PRG4, CFL1, SHANK2, MCTP2, KIF12, ELFN1, RALGAPA1, POLG, FKBP5,
ARG1, KALRN, BAHCC1, H2AZ1, CTR9, PHF6, IGF2BP2, MAX, SMC6, MTRF1, EXOSC1, CENPV, ZZEF1, SNRPF, MRGBP, HSD17B4, KCNG3, MAP3K1, PLEKHH1, DDX51, MYO18A, FAM117B, PREX2, SQOR, ABRA,
LGALS7B, OPHN1, TRABD2A, ETV6, HK1, ZNF541, CEP55, PLOD2, NCOR1, CDC42EP1, CDV3, DNAJB12, DDX47, PDS5B, SBNO2, DUSP15, LRP1B, CALD1, H4C6, PSMC1, MCF2L2, AGPAT1, TMEM131L, FANCM, SGO2,
RBM39, MCM4, GABRR1, TUBB6, KPNA2, CDK5RAP2, EPC1, DDB1, TENM2, ZNF740, WIPF1, GFPT1, NOMO2, CHAF1B, H1-1, ABCB1, DACT1, ST6GALNAC6, NFIL3, CBFB, MATN4, BRD10, PGD, PKM, TNFRSF18,
MRTFA, HOXB5, ATP6V1D, PALD1, TNR, BPTF, CPSF2, SIPA1L3, YAF2, KIF20B, MIDEAS, ZFHX3, DHX58, ETV3, PLCG1, ABCA1, SACS, RPS27L, CNOT11, BRWD1, ACACB, USP10, SUCLG1, RIMS2, MAP7D1,
NPR1, CYBA, H2BC14, CKAP4, TUBB3, DNAH8, DPM1, XKRX, PDLIM4, INSM1, ZC3H18, MYC, MAGI1, LCN12, OBSCN, TRAP1, POP4, ABCA9, CROCC, CSMD2, TUFM, KARS1, SMARCA5, CLSTN1, SLC25A10,
RAB11FIP5, CSF1, LBX2, H3C2, NAIP, NPC1L1, POLR3A, RBX1, H2AC20, H3-3A, AHNAK2, ZBTB18, ZNF354B, HADHB, ALPK3, UBTF, UBE2D2, PTGES3, PSMA3, CYP2U1, H3-4, BUB1, GPR158, NCOR2, GTF3C4,
TPP1, HOXA10, DYNC1LI1, OTUD4, RPS16, RAD50, AHNAK, MAP1A, TPH1, USP36, SETX, MIB1, RRM1, MDC1, ZBTB40, RPS2, MAP3K5, MFHAS1, HNRNPC, ARID5B, FRMD6, CEP170, FLNA, ERBIN, UBE2H,
KMT2A, ERP44, PML, FOSL2, CUL4A, HSP90AB1, KIAA0319, DIP2B, LGALS1, TRRAP, QPCTL, CLEC11A, NUDC, TMPRSS11A, SMYD4, ZNF703, PFDN2, IL1B, ARFGAP1, RUNX2, CDC26, ANLN, RPS21, PRR11, FERMT3,
KPNA1, FZR1, ZNF106, CCM2L, CTBP1, LOX, FAF2, TDG, RUNX1, SNX19, GSK3B, JUN, SYNE1, PTBP1, PITX2, TRPM1, TUBA4A, SEC11C, UBA1, ZNF586, ADNP, PCBP2, RBFA, HSPB1, SDF4,
ATP5PO, RAG2, MED12L, NAV3, DYNLRB1, RRP1B, LUZP1, UQCRFS1, TNPO1, PHF20, IL16, ZC3H7B, NRDC, ATP5F1C, TEX2, NPTX2, MAGEB10, FN1, AIFM2, ARID4B, GEMIN5, AJAP1, MRPL14, HIRA, TAF2,
TBL2, ITGAL, ACACA, CNOT4, CRK, RBM10, HCFC2, PPP2R3B, SH3RF1, MUC3A, NCK1, LIMS1

Set: RAG1
recombination activating gene 1. The protein encoded by this gene is involved in activation of immunoglobulin V-D-J recombination. The encoded protein is involved in recognition of the DNA substrate, but stable binding and cleavage activity also requires RAG2. Defects in this gene can be the cause of several diseases. [provided by RefSeq, Jul 2008] (NCBI Entrez Gene Database, 5896)
Link: http://www.ncbi.nlm.nih.gov/gene/5896
